regulation of cold-induced thermogenesis
Sus scrofa, Gene Ontology annotations

Any process that modulates the frequency, rate or extent of cold-induced thermogenesis.

Identifier: GO:0120161
Parent terms: is a regulation of multicellular organismal process
Regulates: regulates cold-induced thermogenesis
Child terms with annotated genes: positive regulation of cold-induced thermogenesis (58); negative regulation of cold-induced thermogenesis (32)
Aspect: biological process
Evidence codes: IEA electronic annotation

Genes annotated directly (1):
- PWWP2B (PWWP domain containing 2B): involved in, IEA

Further genes annotated to more specific terms (90):
PLCL2, HSF1, HCRT, PPARGC1A, HOXC10, IL18, NOTCH1, FH, NOVA2, KDM3A, TLE3, TSHR, CIDEA, ACTN3, LEPR, FLCN, LEP, LETMD1, UCP2, HADH, NR1D1, ABHD6, GRB10, ZNF423, GHRL,
LCN2, ADAMTS5, IL18R1, CCR2, FOXC2, G0S2, ACOT11, DBH, SYK, ELOVL6, OXTR, PHOX2B, ADRB2, DYNC1H1, ADRB1, PTH2R, VEGFA, KSR2, TLR4, LGR4, KDM1A, EBF2, IRF4, SMARCA4, PDGFC,
IP6K1, LAMA4, MFN2, ACOT13, IL13, ID1, GNAS, NOVA1, ARRDC3, HDAC3, ZNF516, OXT, CMKLR1, ZBTB7B, PLCL1, TRPM8, DECR1, OGT, ATF4, PGAM5, KDM6B, GATM, STK11, FABP4, ESRRG,
ADAM17, GJA1, EPAS1, PRLR, PRKAB2, CPT2, NR1H3, WNT10B, GPR3, JAK2, RB1, CNOT3, UCP3, QKI, PPARGC1B
